Relations of Homo sapiens STEAP1B in curated interaction databases, through Pathway Commons

STEAP1B interacts with FOXD4L6 (IntAct) [PMID 32814053]; STEAP1 (IntAct/BioGRID) [PMID 28514442, 33961781]; TMBIM6 (IntAct/BioGRID) [PMID 32296183]; TRIM25 (BioGRID) [PMID 29117863].